Organism: Homo sapiens
Source: Harmonizome dataset DisGeNET Gene-Disease Associations
Set type: disease
Association: gene-disease associations curated from genetic association studies
Measurement: genetic association by data aggregation from genome-wide association and other genetic association studies

Genes (79):
EGFR ADAM23 AZIN2 LATS1 KRAS IDH1 PDGFRB PDCD10 NOTCH1 BCL2 CHEK2 ICAM1 H2AX IDH2 MT-CO2 NOTCH2 REST RCOR1 CDKN2B NOTCH4 ADAM12 AR ATM HEY1 MMP3
SYN1 IGFBP2 HIF1A MET ESR2 NF1 NCOA3 SOX2 TSC2 NRAS PTPN11 MLH3 DLL3 GADL1 PTGS2 TGFB1 ETS1 OLIG2 RMDN3 ATP2A2 GFAP BCL6 KIAA1549 MMP9 SLC20A1
MGMT NDRG1 CAV1 PCNA FGFR1 TP53 IGFBP5 DMBT1 ACVR1 CDKN2A BRAF PON1 MYBL1 POU1F1 CAMK2G ATRX CXCR3 FABP7 NTRK2 PEA15 ESR1 FGFR4 HMGA2 LATS2 SYP
HGF CXCL10 HEY2 TP53BP1

Gene set: Diffuse Astrocytoma
Link: https://www.disgenet.org/browser/0/1/0/C0280785
